# U5 snRNP

Organism: Nakaseomyces glabratus CBS 138
Source: Gene Ontology annotations
Aspect: cellular component
Evidence codes: IEA electronic annotation

A ribonucleoprotein complex that contains small nuclear RNA U5, a heptameric ring of Sm proteins, as well as several proteins that are unique to the U5 snRNP, most of which remain associated with the U5 snRNA both while the U5 snRNP is free or assembled into a series of spliceosomal complexes.

Genes annotated directly: part of, IEA (5):
- CAGL0M00874g
- CAGL0G03465g
- CAGL0G05115g
- CAGL0J05764g
- CAGL0I06721g

Identifier: GO:0005682
Synonyms: snRNP U5
Parent terms: is a spliceosomal snRNP complex
